AGO2
Homo sapiens, Harmonizome dataset Hub Proteins Protein-Protein Interactions

argonaute RISC catalytic component 2. This gene encodes a member of the Argonaute family of proteins which play a role in RNA interference. The encoded protein is highly basic, and contains a PAZ domain and a PIWI domain. It may interact with dicer1 and play a role in short-interfering-RNA-mediated gene silencing. Multiple transcript variants encoding different isoforms have been found for this gene. [provided by RefSeq, Sep 2009] (NCBI Entrez Gene Database, 27161)

Link: http://www.ncbi.nlm.nih.gov/gene/27161
Set type: hub protein
Association: protein-hub protein associations from aggregated protein-protein interaction data
Measurement: association by data aggregation

Genes (150):
- H2AC4 (H2A clustered histone 4)
- HTT (huntingtin)
- HSP90AB1 (heat shock protein 90 alpha family class B member 1)
- RPS20 (ribosomal protein S20)
- ILF2 (interleukin enhancer binding factor 2)
- RPLP0 (ribosomal protein lateral stalk subunit P0)
- EIF4B (eukaryotic translation initiation factor 4B)
- RBM10 (RNA binding motif protein 10)
- WDR77 (WD repeat domain 77)
- PHB1 (prohibitin 1)
- PHB2 (prohibitin 2)
- RPL23A (ribosomal protein L23a)
- RPS3 (ribosomal protein S3)
- RPL15 (ribosomal protein L15)
- TARBP2 (TARBP2 subunit of RISC loading complex)
- TNRC6A (trinucleotide repeat containing adaptor 6A)
- IPO9 (importin 9)
- ATP1A3 (ATPase Na+/K+ transporting subunit alpha 3)
- STOML2 (stomatin like 2)
- AGO3 (argonaute RISC catalytic component 3)
- SLC4A5 (solute carrier family 4 member 5)
- RPL10A (ribosomal protein L10a)
- RPS6 (ribosomal protein S6)
- TAB1 (TGF-beta activated kinase 1 (MAP3K7) binding protein 1)
- SLC25A6 (solute carrier family 25 member 6)
- DHX9 (DExH-box helicase 9)
- PSMD3 (proteasome 26S subunit, non-ATPase 3)
- HNRNPC (heterogeneous nuclear ribonucleoprotein C)
- COXFA4 (cytochrome c oxidase associated subunit FA4)
- SLC7A9 (solute carrier family 7 member 9)
- CLNS1A (chloride nucleotide-sensitive channel 1A)
- DDB1 (damage specific DNA binding protein 1)
- SSR4 (signal sequence receptor subunit 4)
- RPL8 (ribosomal protein L8)
- MATR3 (matrin 3)
- IPO8 (importin 8)
- HSPD1 (heat shock protein family D (Hsp60) member 1)
- RPS27 (ribosomal protein S27)
- RPS2 (ribosomal protein S2)
- SLC25A5 (solute carrier family 25 member 5)
- TP63 (tumor protein p63)
- RPS26 (ribosomal protein S26)
- DHCR7 (7-dehydrocholesterol reductase)
- AGO1 (argonaute RISC component 1)
- ILF3 (interleukin enhancer binding factor 3)
- HNRNPU (heterogeneous nuclear ribonucleoprotein U)
- RPS13 (ribosomal protein S13)
- DDX20 (DEAD-box helicase 20)
- HRNR (hornerin)
- RPL21 (ribosomal protein L21)
- RPS3A (ribosomal protein S3A)
- HSP90AA1 (heat shock protein 90 alpha family class A member 1)
- HNRNPF (heterogeneous nuclear ribonucleoprotein F)
- TP53 (tumor protein p53)
- ELAVL1 (ELAV like RNA binding protein 1)
- FBL (fibrillarin rRNA 2'-O-methyltransferase)
- YBX1 (Y-box binding protein 1)
- RPS27A (ribosomal protein S27a)
- RPL11 (ribosomal protein L11)
- GABARAPL1 (GABA type A receptor associated protein like 1)
- SF3B1 (splicing factor 3b subunit 1)
- TP73 (tumor protein p73)
- NPM1 (nucleophosmin 1)
- GNL3 (G protein nucleolar 3)
- RBM4 (RNA binding motif protein 4)
- RPL12 (ribosomal protein L12)
- RPL26 (ribosomal protein L26)
- C1QBP (complement C1q binding protein)
- SART3 (spliceosome associated factor 3, U4/U6 recycling protein)
- RPL4 (ribosomal protein L4)
- CMSS1 (cms1 ribosomal small subunit homolog)
- RPS27L (ribosomal protein S27 like)
- COPA (coat protein complex I subunit alpha)
- RPL38 (ribosomal protein L38)
- XRCC6 (X-ray repair cross complementing 6)
- SYNE1 (spectrin repeat containing nuclear envelope protein 1)
- RPS15A (ribosomal protein S15a)
- OTOP2 (otopetrin 2)
- RPL28 (ribosomal protein L28)
- DHX15 (DEAH-box helicase 15)
- FXR1 (FMR1 autosomal homolog 1)
- RNF149 (ring finger protein 149)
- SLC25A13 (solute carrier family 25 member 13)
- GEMIN4 (gem nuclear organelle associated protein 4)
- DDX39A (DExD-box helicase 39A)
- MYCBP (MYC binding protein)
- RPL17 (ribosomal protein L17)
- RPL29 (ribosomal protein L29)
- RPL35A (ribosomal protein L35a)
- DCP2 (decapping mRNA 2)
- SLC25A3 (solute carrier family 25 member 3)
- RPS5 (ribosomal protein S5)
- RPL7 (ribosomal protein L7)
- RPL13A (ribosomal protein L13a)
- EEF1A1 (eukaryotic translation elongation factor 1 alpha 1)
- DDX47 (DEAD-box helicase 47)
- SF3B3 (splicing factor 3b subunit 3)
- OXA1L (OXA1L mitochondrial inner membrane insertase)
- MAPKAPK2 (MAPK activated protein kinase 2)
- IGF2BP1 (insulin like growth factor 2 mRNA binding protein 1)
- RPL7A (ribosomal protein L7a)
- RPL27A (ribosomal protein L27a)
- DCP1A (decapping mRNA 1A)
- RUVBL2 (RuvB like AAA ATPase 2)
- ZBP1 (Z-DNA binding protein 1)
- EPRS1 (glutamyl-prolyl-tRNA synthetase 1)
- GIGYF2 (GRB10 interacting GYF protein 2)
- RPL18A (ribosomal protein L18a)
- RPL27 (ribosomal protein L27)
- DHX30 (DExH-box helicase 30)
- RPL6 (ribosomal protein L6)
- ATP5F1C (ATP synthase F1 subunit gamma)
- GABARAPL2 (GABA type A receptor associated protein like 2)
- MAP1LC3A (microtubule associated protein 1 light chain 3 alpha)
- UPF1 (UPF1 RNA helicase and ATPase)
- PABPC1 (poly(A) binding protein cytoplasmic 1)
- CRK (CRK proto-oncogene, adaptor protein)
- RPL18 (ribosomal protein L18)
- PRMT5 (protein arginine methyltransferase 5)
- MRPS27 (mitochondrial ribosomal protein S27)
- EBNA1BP2 (EBNA1 binding protein 2)
- RPL3 (ribosomal protein L3)
- DDX5 (DEAD-box helicase 5)
- HSPA9 (heat shock protein family A (Hsp70) member 9)
- DICER1 (dicer 1, ribonuclease III)
- DHX36 (DEAH-box helicase 36)
- LRRC4 (leucine rich repeat containing 4)
- GCN1 (GCN1 activator of EIF2AK4)
- DDOST (dolichyl-diphosphooligosaccharide--protein glycosyltransferase non-catalytic subunit)
- HERC5 (HECT and RLD domain containing E3 ubiquitin protein ligase 5)
- TNRC6B (trinucleotide repeat containing adaptor 6B)
- RPL24 (ribosomal protein L24)
- RPL37A (ribosomal protein L37a)
- PIWIL4 (piwi like RNA-mediated gene silencing 4)
- RPL23 (ribosomal protein L23)
- RPL31 (ribosomal protein L31)
- SF3B2 (splicing factor 3b subunit 2)
- PTCD3 (pentatricopeptide repeat domain 3)
- MRPS22 (mitochondrial ribosomal protein S22)
- IPO4 (importin 4)
- RPL35 (ribosomal protein L35)
- EMD (emerin)
- RPS9 (ribosomal protein S9)
- RPS18 (ribosomal protein S18)
- TMEM33 (transmembrane protein 33)
- PRKRA (protein activator of interferon induced protein kinase EIF2AK2)
- RUVBL1 (RuvB like AAA ATPase 1)
- HNRNPA1 (heterogeneous nuclear ribonucleoprotein A1)
- MYBBP1A (MYB binding protein 1a)
- RPS4X (ribosomal protein S4 X-linked)
